# Ventral group of the dorsal thalamus

Organism: Mus musculus
Source: Enrichr library Allen Brain Atlas
Set type: genes expressed above or below the brain average in a brain structure
Resource: http://www.brain-map.org/

Up-regulated or higher (301):
Oas2, Dnaaf19, Gbe1, Anapc7, Plekha7, Irag1, Fgd3, Inpp4b, Chrnb2, Osbpl5, Glrx2, Rhou, Ogg1, Fhdc1, Lrrtm1, Adgra1, Rgs8, Eml3, Rorb, BOD1L1, Rnase9, Mical2, Far2, Themis, Cacng5,
Rims3, Rab37, Atg4a, Tiam1, Vangl1, Tfcp2l1, Myo1b, Ehbp1, Grid2ip, Fzd6, Ift57, Phlpp1, Crybb3, Ptpn4, Abhd12b, Samd5, Prox1, Rora, Angptl2, Sik3, Atpaf1, Nefh, Zscan21, Mrgprd, Zdhhc11,
Agfg1, Plekhg1, Shank3, Adarb2, Tbc1d14, Palld, Phactr2, Tlcd4, Wnt3, Sel1l3, Cacna1c, Nt5dc3, Tnnt1, Cthrc1, Ggt7, Tekt5, Fancl, Gjc1, Adamts15, Ptpn7, Uros, Sptlc2, Ogfrl1, Adgrf5, Tspan14,
Pals2, Arsa, Khdc4, Il27ra, Slco2a1, Zfp804a, Foxi3, Sema6a, LHFP, Galnt17, Prss37, Lef1, Iyd, Heg1, Flnb, Ccm2, SLC35E2B, AIM1, Ppfibp1, Tmem163, Lancl3, F2r, Ddhd1, Drd3, Cit,
Srxn1, Paqr8, Grm1, Gss, Fads6, Rttn, Pdp1, Hrh3, TP63, Atp11c, Prkch, C6ORF201, Kcnj12, Abca9, Prss27, Fundc2, Adcy10, Fam163a, Rmi1, Mybph, Cd8b1, Wrn, Acsl3, Cbx8, Grin2c,
Grk5, Arl5c, Dlst, Iah1, Amotl1, Snapc5, Ptar1, Rreb1, Scube2, Epn3, Tmprss3, L1cam, Synj2, Gpr12, Ddah1, Arid5a, Rab4a, Rgs16, Ppp4r4, C9ORF142, C17ORF85, Bmper, Cdkn1b, Inpp5a, Retreg1,
Depdc5, Socs6, Nr2f1, Entrep1, Th, Syt9, Fam110b, Zfat, SLCO1B3, Xylt2, Zdhhc22, Nrip3, Slc6a13, Ccdc136, Nkd1, Chrna4, Chst8, Ppard, Shisa6, Cdyl, Myo5a, Eml1, Shc3, Avpi1, Marco,
Oplah, Kcnc2, Cbx4, Myh13, Prkcd, Plcb4, Elmo1, Nup37, Arl3, Zmat4, Kdm3b, Akr1e1, Cetn1, ZNF585A, Ifnb1, Prdx5, Olr1, Creg1, Tln2, Arhgap28, Rasl11a, Frmd4a, Wfdc9, Slc29a1, Unc45a,
Iqck, Irs2, Adamts19, Gzma, Sat1, Ero1b, Fem1c, Spock3, Sergef, Rrp9, Gdpd5, Srgap1, Gdf11, Vsig8, Ctnnbip1, Tspan33, St3gal4, Apbb2, Setd7, Tspan11, Il1b, Kitl, Camk1d, Glipr2, Secisbp2l,
Ybey, Gadd45b, Fras1, Fryl, Tcf7l2, Or6a2, Fign, Hexim1, Extl3, Bok, Ankrd34c, Nr2f6, Txn1, Vipr2, Cntn4, Tbc1d25, Enah, Fez2, Senp8, Lrtm2, Ntng1, Gabra4, Nrl, Slc25a37, Fam20c,
Kcna4, Itgb1bp1, B4galt5, Cacnb2, Opn3, Mmp15, Zfhx3, Rell1, Tmem131, Tafa4, Nek1, Ttc19, Kcnq3, Afap1, Gpx1, C2ORF88, Gabrd, Vav3, Trpm2, Shisal1, Hmmr, Adarb1, Tpd52l1, Pde7b, Kcnj2,
Trpc3, Cnksr3, Sh3d19, Ppp2r5d, Gtf2ird1, Sash1, Kcnip4, Pakap, Ccdc134, Pcdha1, Tspan9, Lamp2, Gpc1, Clpx, Rrad, Ptpn3, Clmn, Slitrk6, Hycc2, Nfe2l3, Ramp3, Epo, Capn10, Septin10, Phactr4,
Sdk2

Down-regulated or lower (300):
Marchf4 Gprin1 Map4k1 Smg5 Tst Plcb3 Layn Ankfn1 Gse1 Gca B3gnt2 Ctsk Nek7 Slc25a24 Fbn1 Ppm1d Lrrc58 Wwp2 Aox1 Sox5 Akr1d1 C1galt1 Vps16 Xbp1 Cfap68
Gfus Tat Slit2 Wfikkn1 Ephb3 Rpap1 Lama3 Plk5 Svop Tbl1x Pfkfb4 Prelp Penk Igfbp6 Zfp82 Cdk5 Shh Cript Ssbp3 Rgs14 Fosl2 Dip2c Cpne6 Per3 Coq4
Aimp2 C1ORF115 Galc Nrp2 Pigf Txnip Il1rapl2 Acat2 S100a10 Gpr26 Parn Vav2 Iqsec3 Mrps18c Mest Mlc1 Pla2g2c Ubr1 Ccr8 Ptch1 Neu2 Arhgef15 Rhpn1 Nfya Cacng8
Psapl1 Ndst4 Rag2 Gpr171 Gcnt2 Atp2b4 Dtwd1 Elfn1 Adgra3 Lman2l Bcl10 Eif3k Erap1 Dpm2 Tle1 Lmna Gbp2 Zfp518a Slc7a14 Neto1 Zbtb11 Pde4b Cln8 Hunk Ccdc15
Cep192 Ints8 Slc9a9 Lair1 Rab3b Crh Vamp4 Arhgap33 Pabpc4 Dkk3 Parm1 Tmem185b C8ORF34 Trerf1 Hspa14 Rgs1 Degs2 Wscd2 Cacna1e Sla Tmem219 Stx19 Maml3 Vangl2 Pdik1l
Slc67a2 Rwdd2b Crispld1 Gask1b Galnt2 CXORF66 Tagln2 Mpp4 Bpifa3 Ido1 Psd Pgc Rnps1 Il16 Nufip1 Tlr8 Aldh1l2 Ythdf2 Myo5b Cntnap4 Dlgap2 Fads1 Rrm2b Fcho2 Btg3
Onecut2 Ctdspl Btk Cdh9 Pdia4 Neurl1a Rspo2 Cog5 Trpc4 Ephx1 Dab1 G6pc1 Slc25a29 Mmd2 Hps4 Mmp11 Gba1 Upk1b Cnr1 Msl1 Nras Ntrk3 Etfb Afdn Gmppa
Peli3 Pak6 Radil Fasl P3h1 Fgfr1 Garin5a Lztfl1 Ssbp2 Dennd3 Chst15 Tor1a Gmip Slc26a8 Gprasp3 Rnf41 Ccn4 Dcbld1 Atp8a1 Lhx4 Mrgprx3-ps Ift46 Ctbp2 Snx11 C19ORF44
Uck1 Slc22a5 Dhrs7 Tmem131l Insyn2a Ckap2l C18ORF54 Panx1 Islr Fhad1 Cacybp Emg1 Fscn3 Mrap2 Rfx3 Cntf Eid2b Srsf11 Tmco4 Kit Cblc Tspyl5 Klhdc8b Dtna Tpbg
Ryr2 Tram2 Wdhd1 Hcn1 Ppil1 Xtbd1 Grem2 Reep6 Rabl3 Gpr85 Col6a1 Rps10 Tlr1 Hmgcs2 Zc3h12c H13 TAS2R7 Slc9a5 Ctss Abhd5 AKR1C3 Tmco1 Nhs Rgs10 Fxyd1
Slain2 Sfrp1 Pgr Zmym4 Smurf2 Fbxl19 Cfi Gtf2a2 Fundc1 Cadps2 Col9a2 Cul4b Tmem37 Usp25 Asphd2 Ano9 Cxcr1 Reln Ccdc83 Cyp26a1 Arhgap20 Rnf40 Pgd Nxn Tmem91
Nsmce1 Syn3 Trhde Rps12 Barx2 Pkd1l2 Psmd12 Ctsz Fibcd1 Aadacl4 Oxa1l Nynrin Pals1 Agfg2 Pjvk Phf6 Syt10 Aldh4a1 Trpc5 Slc39a6 LGALS9B Pcsk5 Greb1l Cripto Dmbx1
